Organism: Xenopus tropicalis
Source: Gene Ontology annotations
Aspect: biological process
Evidence codes: IBA biological aspect of ancestor

Genes annotated directly (1):
- vip (vasoactive intestinal peptide): involved in, IBA

GO term: epinephrine secretion
The regulated release of epinephrine by a cell. Epinephrine is a catecholamine hormone secreted by the adrenal medulla and a neurotransmitter, released by certain neurons and active in the central nervous system.
Identifier: GO:0048242
Synonyms: adrenaline secretion
Parent terms: is a catecholamine secretion
